GOBP_RAP_PROTEIN_SIGNAL_TRANSDUCTION
Homo sapiens, MSigDB 2026.2.Hs, GO biological process

Rap protein signal transduction

Exact source: GO:0032486

Members (18):
CXCL13, KIF14, PLK2, RAP1A, RAP1B, RAP1BL, RAP2A, RAP2B, RAP2C, RAPGEF1, RAPGEF2, RAPGEF3, RAPGEF4, RAPGEF5, RAPGEF6, RAPGEFL1, RDX, SGSM3
